# cancer

Organism: Danio rerio
Source: Alliance of Genome Resources disease annotations
Further genes annotated only to more specific terms: 2477
Evidence codes: IEA electronic annotation; TAS traceable author statement

A disease of cellular proliferation that is malignant and primary, characterized by uncontrolled cellular proliferation, local cell invasion and metastasis.

Associated genes (487):
- jupb: implicated via orthology, IEA based on arm (Dme)
- akt3b: implicated via orthology, IEA based on akt-1 (Cel)
- tbx2b: implicated via orthology, IEA based on TBX2 (Hsa), bi (Dme)
- calm3b: implicated via orthology, IEA based on CMD1 (Sce)
- sod2: implicated via orthology, IEA based on SOD2 (Sce)
- atp6v1c1b: implicated via orthology, IEA based on Vha44 (Dme)
- mapk1: implicated via orthology, IEA based on mpk-1 (Cel), rl (Dme)
- cnot6a: implicated via orthology, IEA based on twin (Dme)
- hif1ab: implicated via orthology, IEA based on hif-1 (Cel)
- idh1: implicated via orthology, IEA based on Idh (Dme)
- sin3aa: implicated via orthology, IEA based on Sin3A (Dme)
- wwox (WW domain containing oxidoreductase): implicated via orthology, IEA based on Wwox (Dme)
- parvaa (parvin, alpha a): implicated via orthology, IEA based on parvin (Dme)
- calm3a: implicated via orthology, IEA based on CMD1 (Sce)
- llgl2: implicated via orthology, IEA based on l(2)gl (Dme)
- gpm6aa: implicated via orthology, IEA based on M6 (Dme)
- ppp6r2a (protein phosphatase 6, regulatory subunit 2a): implicated via orthology, IEA based on fmt (Dme)
- kdr: implicated via orthology, IEA based on Pvr (Dme)
- si:dkey-27d5.14 (si:dkey-27d5.14): implicated via orthology, IEA based on MPE1 (Sce)
- birc2: implicated via orthology, IEA based on Diap1 (Dme)
- pinx1: implicated via orthology, IEA based on PXR1 (Sce)
- msh2: implicated via orthology, IEA based on MSH2 (Sce)
- cab39 (calcium binding protein 39): implicated via orthology, IEA based on HYM1 (Sce)
- si:rp71-45g20.10: implicated via orthology, IEA based on MPE1 (Sce)
- hrasa: implicated via orthology, IEA based on HRAS (Hsa), Ras85D (Dme), let-60 (Cel)
- kank1b: implicated via orthology, IEA based on vab-19 (Cel)
- dut: implicated via orthology, IEA based on DUT1 (Sce)
- insra (insulin receptor a): implicated via orthology, IEA based on InR (Dme)
- pknox1.1: implicated via orthology, IEA based on CUP9 (Sce)
- dlg4b: implicated via orthology, IEA based on dlg1 (Dme)
- ing1: implicated via orthology, IEA based on ing-3 (Cel)
- spopla (speckle type BTB/POZ protein like a): implicated via orthology, IEA based on rdx (Dme)
- si:rp71-45g20.11: implicated via orthology, IEA based on MPE1 (Sce)
- cnot1: implicated via orthology, IEA based on Not1 (Dme)
- txnl4a: implicated via orthology, IEA based on DIB1 (Sce)
- igf1rb: implicated via orthology, IEA based on InR (Dme)
- itgb1b.1: implicated via orthology, IEA based on pat-3 (Cel)
- rabgef1: implicated via orthology, IEA based on Rabex-5 (Dme)
- pip5k1aa: implicated via orthology, IEA based on MSS4 (Sce)
- jupa: implicated via orthology, IEA based on arm (Dme)
- cux2b: implicated via orthology, IEA based on ct (Dme)
- csk: implicated via orthology, IEA based on Csk (Dme)
- nprl2: implicated via orthology, IEA based on NPR2 (Sce)
- hsp90ab1: implicated via orthology, IEA based on HSC82 (Sce)
- sqleb (squalene epoxidase b): implicated via orthology, IEA based on ERG1 (Sce)
- atp6v1c1a (ATPase H+ transporting V1 subunit C1a): implicated via orthology, IEA based on Vha44 (Dme)
- psmb3: implicated via orthology, IEA based on PUP3 (Sce)
- si:dkey-27d5.4: implicated via orthology, IEA based on MPE1 (Sce)
- zgc:174353: implicated via orthology, IEA based on MPE1 (Sce)
- tomm20b: implicated via orthology, IEA based on tomboy20 (Dme)
- erbb3a: implicated via orthology, IEA based on Egfr (Dme)
- alkal2a: implicated via orthology, IEA based on ALKAL2 (Hsa)
- csf1rb: implicated via orthology, IEA based on Pvr (Dme)
- calm1a: implicated via orthology, IEA based on CMD1 (Sce)
- si:dkey-23f9.12 (si:dkey-23f9.12): implicated via orthology, IEA based on MPE1 (Sce)
- stat3: implicated via orthology, IEA based on Stat92E (Dme)
- gpm6bb: implicated via orthology, IEA based on M6 (Dme)
- dll4: implicated via orthology, IEA based on Delta (Dme)
- macf1b (microtubule actin crosslinking factor 1b): implicated via orthology, IEA based on shot (Dme)
- lsm4: implicated via orthology, IEA based on LSM4 (Sce)
- plp1a: implicated via orthology, IEA based on M6 (Dme)
- atg4b: implicated via orthology, IEA based on ATG4 (Sce)
- cand1: implicated via orthology, IEA based on cand-1 (Cel)
- trip12: implicated via orthology, IEA based on UFD4 (Sce)
- tp73: implicated via orthology, IEA based on p53 (Dme)
- hmbsb: implicated via orthology, IEA based on HEM3 (Sce)
- psmc2: implicated via orthology, IEA based on RPT1 (Sce)
- pip5k1ab: implicated via orthology, IEA based on MSS4 (Sce)
- map2k2a: implicated via orthology, IEA based on Dsor1 (Dme)
- si:rp71-45g20.4: implicated via orthology, IEA based on MPE1 (Sce)
- araf: implicated via orthology, IEA based on Raf (Dme)
- ptpn1: implicated via orthology, IEA based on Ptp61F (Dme)
- fech: implicated via orthology, IEA based on HEM15 (Sce)
- brca2: implicated via orthology, IEA based on Brca2 (Rno)
- sumo2b: implicated via orthology, IEA based on SMT3 (Sce)
- stx7l: implicated via orthology, IEA based on Syx7 (Dme)
- ing5a: implicated via orthology, IEA based on ing-3 (Cel)
- arhgef11: implicated via orthology, IEA based on RhoGEF2 (Dme)
- rnf2: implicated via orthology, IEA based on Sce (Dme)
- csnk1db: implicated via orthology, IEA based on HRR25 (Sce)
- arpc4: implicated via orthology, IEA based on ARC19 (Sce)
- plp1b: implicated via orthology, IEA based on M6 (Dme)
- nsdhl: implicated via orthology, IEA based on ERG26 (Sce)
- pals1a: implicated via orthology, IEA based on sdt (Dme)
- psma1: implicated via orthology, IEA based on PRE5 (Sce)
- hif1aa: implicated via orthology, IEA based on hif-1 (Cel)
- mapk10: implicated via orthology, IEA based on bsk (Dme)
- hsdl1: implicated via orthology, IEA based on IFA38 (Sce)
- d2hgdh: implicated via orthology, IEA based on dhgd-1 (Cel)
- tspan5a: implicated via orthology, IEA based on tsp-12 (Cel)
- sin3b: implicated via orthology, IEA based on Sin3A (Dme)
- pard3bb: implicated via orthology, IEA based on baz (Dme)
- zgc:55558: implicated via orthology, IEA based on Ras85D (Dme), let-60 (Cel)
- ptk6a: implicated via orthology, IEA based on Src64B (Dme)
- stat2: implicated via orthology, IEA based on Stat92E (Dme)
- tspan5b: implicated via orthology, IEA based on tsp-12 (Cel)
- epas1a: implicated via orthology, IEA based on hif-1 (Cel)
- snu13b: implicated via orthology, IEA based on SNU13 (Sce)
- tspan4b: implicated via orthology, IEA based on tsp-21 (Cel)
- smarca4a: implicated via orthology, IEA based on SNF2 (Sce), swsn-4 (Cel)
- cnot3b: implicated via orthology, IEA based on Not3 (Dme)
- akt2: implicated via orthology, IEA based on akt-1 (Cel)
- itga7: implicated via orthology, IEA based on ina-1 (Cel)
- tpm4b: implicated via orthology, IEA based on TPM4 (Hsa)
- spop: implicated via orthology, IEA based on rdx (Dme)
- ppp1caa: implicated via orthology, IEA based on GLC7 (Sce)
- stx12: implicated via orthology, IEA based on Syx7 (Dme)
- tpk1: implicated via orthology, IEA based on THI80 (Sce)
- nf2a: implicated via orthology, IEA based on Mer (Dme)
- itga3a (integrin subunit alpha 3a): implicated via orthology, IEA based on ina-1 (Cel)
- map2k7: implicated via orthology, IEA based on hep (Dme)
- nprl3: implicated via orthology, IEA based on NPR3 (Sce)
- zgc:172136: implicated via orthology, IEA based on ex (Dme)
- meis2a: implicated via orthology, IEA based on CUP9 (Sce)
- dhdds: implicated via orthology, IEA based on RER2 (Sce)
- igf1ra: implicated via orthology, IEA based on InR (Dme)
- vps18: implicated via orthology, IEA based on dor (Dme)
- cbx8a: implicated via orthology, IEA based on Pc (Dme)
- hacd2: implicated via orthology, IEA based on PHS1 (Sce)
- cnot8: implicated via orthology, IEA based on Pop2 (Dme)
- flt4: implicated via orthology, IEA based on Pvr (Dme)
- esrra: implicated via orthology, IEA based on ERR (Dme)
- mef2ab: implicated via orthology, IEA based on Mef2 (Dme)
- sqlea: implicated via orthology, IEA based on ERG1 (Sce)
- meis1b (Meis homeobox 1 b): implicated via orthology, IEA based on CUP9 (Sce)
- ptenb: implicated via orthology, IEA based on Pten (Dme), daf-18 (Cel)
- ppp2r5ea (protein phosphatase 2, regulatory subunit B', epsilon isoform a): implicated via orthology, IEA based on pptr-1 (Cel)
- stat1a: implicated via orthology, IEA based on Stat92E (Dme)
- si:dkey-23f9.11: implicated via orthology, IEA based on MPE1 (Sce)
- cnot2: implicated via orthology, IEA based on Rga (Dme)
- coasy: implicated via orthology, IEA based on CAB4 (Sce)
- icn2: implicated via orthology, IEA based on S100A4 (Hsa)
- ppcs: implicated via orthology, IEA based on CAB2 (Sce)
- atoh1c: implicated via orthology, IEA based on ato (Dme)
- nek2: implicated via orthology, IEA based on Nek2 (Dme)
- cab39l (calcium binding protein 39 like): implicated via orthology, IEA based on HYM1 (Sce)
- qki2: implicated via orthology, IEA based on gld-1 (Cel)
- cnot7 (CCR4-NOT transcription complex, subunit 7): implicated via orthology, IEA based on Pop2 (Dme)
- gpsm1b: implicated via orthology, IEA based on pins (Dme)
- ube2ib: implicated via orthology, IEA based on UBC9 (Sce)
- rabgef1l: implicated via orthology, IEA based on Rabex-5 (Dme)
- atoh7 (atonal bHLH transcription factor 7): implicated via orthology, IEA based on ato (Dme)
- esrrga (estrogen related receptor gamma a): implicated via orthology, IEA based on ERR (Dme)
- chek1: implicated via orthology, IEA based on grp (Dme)
- kank4: implicated via orthology, IEA based on vab-19 (Cel)
- si:busm1-37i06.3: implicated via orthology, IEA based on MPE1 (Sce)
- mycb (MYC proto-oncogene, bHLH transcription factor b): implicated via orthology, IEA based on Myc (Dme)
- tspan17: implicated via orthology, IEA based on tsp-12 (Cel)
- kntc1: implicated via orthology, IEA based on rod (Dme)
- myl12.2: implicated via orthology, IEA based on sqh (Dme)
- erbb2: implicated via orthology, IEA based on Egfr (Dme)
- polr2g: implicated via orthology, IEA based on RPB7 (Sce)
- sumo1: implicated via orthology, IEA based on SMT3 (Sce)
- pgk1 (phosphoglycerate kinase 1): implicated via orthology, IEA based on PGK1 (Sce)
- jak2b: implicated via orthology, IEA based on hop (Dme)
- septin7a: implicated via orthology, IEA based on pnut (Dme)
- mapk8a (mitogen-activated protein kinase 8a): implicated via orthology, IEA based on bsk (Dme)
- axin2: implicated via orthology, IEA based on Axn (Dme)
- csnk1da: implicated via orthology, IEA based on HRR25 (Sce)
- rock2b: implicated via orthology, IEA based on Rok (Dme)
- dlg1a: implicated via orthology, IEA based on dlg1 (Dme)
- rad54l: implicated via orthology, IEA based on okr (Dme)
- itgb6: implicated via orthology, IEA based on pat-3 (Cel)
- sin3ab: implicated via orthology, IEA based on Sin3A (Dme)
- smarcc1b: implicated via orthology, IEA based on swsn-1 (Cel)
- myca: implicated via orthology, IEA based on Myc (Dme)
- cdc42l: implicated via orthology, IEA based on Cdc42 (Dme)
- zgc:174358: implicated via orthology, IEA based on MPE1 (Sce)
- stat6: implicated via orthology, IEA based on Stat92E (Dme)
- nop2: implicated via orthology, IEA based on NOP2 (Sce)
- rb1: implicated, TAS PMID:26345384
- mettl13: implicated via orthology, IEA based on metl-13 (Cel)
- icn: implicated via orthology, IEA based on S100A4 (Hsa)
- pcdh1a: implicated via orthology, IEA based on shg (Dme)
- cnot6b: implicated via orthology, IEA based on twin (Dme)
- cdk1: implicated via orthology, IEA based on CDC28 (Sce)
- gli2a: implicated via orthology, IEA based on Gli2 (Mmu), ci (Dme)
- ppp1cab: implicated via orthology, IEA based on GLC7 (Sce)
- rbl1: implicated via orthology, IEA based on Rbf (Dme)
- snf8: implicated via orthology, IEA based on lsn (Dme)
- nkx2-9: implicated via orthology, IEA based on ceh-22 (Cel)
- spoplb: implicated via orthology, IEA based on rdx (Dme)
- gstt1a: implicated via orthology, IEA based on GSTT1 (Hsa)
- cdc42: implicated via orthology, IEA based on Cdc42 (Dme)
- cdh31: implicated via orthology, IEA based on CDH3 (Hsa)
- hif1al2: implicated via orthology, IEA based on hif-1 (Cel)
- prkci: implicated via orthology, IEA based on aPKC (Dme)
- s100t: implicated via orthology, IEA based on S100A4 (Hsa)
- nras: implicated via orthology, IEA based on Ras85D (Dme), let-60 (Cel)
- acap3b: implicated via orthology, IEA based on cnt-1 (Cel)
- alkal1: implicated via orthology, IEA based on ALKAL1 (Hsa)
- tia1l: implicated via orthology, IEA based on Rox8 (Dme)
- vbp1: implicated via orthology, IEA based on PAC10 (Sce)
- chic1: implicated via orthology, IEA based on tag-266 (Cel)
- tial1 (TIA1 cytotoxic granule-associated RNA binding protein-like 1): implicated via orthology, IEA based on Rox8 (Dme)
- hrasb: implicated via orthology, IEA based on HRAS (Hsa), Ras85D (Dme), let-60 (Cel)
- nkx2.2a: implicated via orthology, IEA based on ceh-22 (Cel)
- nipbla: implicated via orthology, IEA based on SCC2 (Sce)
- ssrp1b: implicated via orthology, IEA based on POB3 (Sce)
- atr: implicated via orthology, IEA based on mei-41 (Dme)
- wdr18: implicated via orthology, IEA based on pro-1 (Cel)
- snu13a: implicated via orthology, IEA based on SNU13 (Sce)
- ccne2: implicated via orthology, IEA based on CycE (Dme)
- parvb: implicated via orthology, IEA based on parvin (Dme)
- tia1: implicated via orthology, IEA based on Rox8 (Dme)
- eaf2 (ELL associated factor 2): implicated via orthology, IEA based on eaf-1 (Cel)
- arid1aa: implicated via orthology, IEA based on let-526 (Cel)
- rhobtb2a: implicated via orthology, IEA based on RhoBTB (Dme)
- atg4db: implicated via orthology, IEA based on ATG4 (Sce)
- hipk3a: implicated via orthology, IEA based on Hipk (Dme)
- gdi2: implicated via orthology, IEA based on GDI1 (Sce)
- ell: implicated via orthology, IEA based on ell-1 (Cel)
- pcdh11: implicated via orthology, IEA based on shg (Dme)
- hsd17b12a: implicated via orthology, IEA based on IFA38 (Sce)
- matk: implicated via orthology, IEA based on Csk (Dme)
- endou: implicated via orthology, IEA based on endu-2 (Cel)
- top1b: implicated via orthology, IEA based on TOP1 (Sce)
- timm50: implicated via orthology, IEA based on ttm2 (Dme)
- arpc4l: implicated via orthology, IEA based on ARC19 (Sce)
- pip5k1cb: implicated via orthology, IEA based on MSS4 (Sce)
- acap3a: implicated via orthology, IEA based on cnt-1 (Cel)
- flad1: implicated via orthology, IEA based on FAD1 (Sce)
- pip4k2ab: implicated via orthology, IEA based on MSS4 (Sce)
- tyms: implicated via orthology, IEA based on Ts (Dme)
- ptena: implicated via orthology, IEA based on Pten (Dme), daf-18 (Cel)
- mapk8b: implicated via orthology, IEA based on bsk (Dme)
- afdna: implicated via orthology, IEA based on cno (Dme)
- parvab: implicated via orthology, IEA based on parvin (Dme)
- cbx7b: implicated via orthology, IEA based on Pc (Dme)
- yes1: implicated via orthology, IEA based on Src64B (Dme)
- eaf1 (ELL associated factor 1): implicated via orthology, IEA based on eaf-1 (Cel)
- akt3a: implicated via orthology, IEA based on akt-1 (Cel)
- itgb3b: implicated via orthology, IEA based on pat-3 (Cel)
- pold2: implicated via orthology, IEA based on POL31 (Sce)
- ppp1cb: implicated via orthology, IEA based on GLC7 (Sce)
- ctnnb1: implicated via orthology, IEA based on arm (Dme)
- mef2cb: implicated via orthology, IEA based on Mef2 (Dme)
- smarca2: implicated via orthology, IEA based on SNF2 (Sce), swsn-4 (Cel)
- pals1b: implicated via orthology, IEA based on sdt (Dme)
- top1mt: implicated via orthology, IEA based on TOP1 (Sce)
- mad2l1: implicated via orthology, IEA based on mad2 (Dme)
- lrrk2: implicated via orthology, IEA based on LRRK2 (Hsa)
- atp6v1c2: implicated via orthology, IEA based on Vha44 (Dme)
- stx12l: implicated via orthology, IEA based on Syx7 (Dme)
- grtp1b: implicated via orthology, IEA based on MSB3 (Sce)
- ppp2r5a: implicated via orthology, IEA based on pptr-1 (Cel)
- kank3: implicated via orthology, IEA based on vab-19 (Cel)
- insrb: implicated via orthology, IEA based on InR (Dme)
- pard3ab: implicated via orthology, IEA based on baz (Dme)
- atg4da: implicated via orthology, IEA based on ATG4 (Sce)
- csnk1e: implicated via orthology, IEA based on HRR25 (Sce)
- tpte: implicated via orthology, IEA based on daf-18 (Cel)
- gli3: implicated via orthology, IEA based on ci (Dme)
- kita (KIT proto-oncogene, receptor tyrosine kinase a): implicated via orthology, IEA based on Pvr (Dme)
- dlb: implicated via orthology, IEA based on Delta (Dme)
- psmd12: implicated via orthology, IEA based on RPN5 (Sce)
- acap1: implicated via orthology, IEA based on cnt-1 (Cel)
- gnpnat1: implicated via orthology, IEA based on GNA1 (Sce)
- gli2b (GLI family zinc finger 2b): implicated via orthology, IEA based on Gli2 (Mmu), ci (Dme)
- nfya: implicated via orthology, IEA based on nfya-1 (Cel)
- vps16: implicated via orthology, IEA based on Vps16A (Dme)
- itgb3a: implicated via orthology, IEA based on pat-3 (Cel)
- tspan4a: implicated via orthology, IEA based on tsp-21 (Cel)
- esrrd: implicated via orthology, IEA based on ERR (Dme)
- mef2ca: implicated via orthology, IEA based on Mef2 (Dme)
- taok2b: implicated via orthology, IEA based on Tao (Dme)
- myl9b: implicated via orthology, IEA based on sqh (Dme)
- rock1: implicated via orthology, IEA based on Rok (Dme)
- flt1: implicated via orthology, IEA based on Pvr (Dme)
- pard3aa: implicated via orthology, IEA based on baz (Dme)
- cds2: implicated via orthology, IEA based on CDS1 (Sce)
- gstt1b: implicated via orthology, IEA based on GSTT1 (Hsa)
- lats1: implicated via orthology, IEA based on wts (Dme)
- arhgef1: implicated via orthology, IEA based on RhoGEF2 (Dme)
- cbx7a: implicated via orthology, IEA based on Pc (Dme)
- pgm3: implicated via orthology, IEA based on PCM1 (Sce)
- si:dkey-27d5.5: implicated via orthology, IEA based on MPE1 (Sce)
- yars1: implicated via orthology, IEA based on TYS1 (Sce)
- lats2: implicated via orthology, IEA based on wts (Dme)
- ppp6c: implicated via orthology, IEA based on PpV (Dme)
- ppp6r3: implicated via orthology, IEA based on fmt (Dme)
- zgc:153031: implicated via orthology, IEA based on DFR1 (Sce)
- cbx4: implicated via orthology, IEA based on Pc (Dme)
- map2k1: implicated via orthology, IEA based on Dsor1 (Dme)
- hipk3b: implicated via orthology, IEA based on Hipk (Dme)
- si:dkey-23f9.9: implicated via orthology, IEA based on MPE1 (Sce)
- stk11: implicated via orthology, IEA based on Lkb1 (Dme)
- qkia: implicated via orthology, IEA based on gld-1 (Cel)
- pard3ba: implicated via orthology, IEA based on baz (Dme)
- ube3a: implicated via orthology, IEA based on UBE3A (Hsa)
- tpm4a: implicated via orthology, IEA based on TPM4 (Hsa)
- calm1b: implicated via orthology, IEA based on CMD1 (Sce)
- tbx2a: implicated via orthology, IEA based on TBX2 (Hsa), bi (Dme)
- pdgfrb: implicated via orthology, IEA based on Pvr (Dme)
- rhobtb2b: implicated via orthology, IEA based on RhoBTB (Dme)
- yap1: implicated via orthology, IEA based on yki (Dme)
- cand2: implicated via orthology, IEA based on cand-1 (Cel)
- stat5b: implicated via orthology, IEA based on Stat92E (Dme)
- itgb5: implicated via orthology, IEA based on pat-3 (Cel)
- tyk2: implicated via orthology, IEA based on hop (Dme)
- ppp1cbl: implicated via orthology, IEA based on GLC7 (Sce)
- epas1b: implicated via orthology, IEA based on hif-1 (Cel)
- egfra: implicated via orthology, IEA based on Egfr (Dme)
- mef2aa: implicated via orthology, IEA based on Mef2 (Dme)
- pik3cb: implicated via orthology, IEA based on Pi3K92E (Dme)
- dst: implicated via orthology, IEA based on shot (Dme)
- ccne1: implicated via orthology, IEA based on CycE (Dme)
- rab5ab: implicated via orthology, IEA based on Rab5 (Dme)
- atoh1b (atonal bHLH transcription factor 1b): implicated via orthology, IEA based on ato (Dme)
- hsd17b3: implicated via orthology, IEA based on IFA38 (Sce)
- mapk3: implicated via orthology, IEA based on mpk-1 (Cel), rl (Dme)
- dld: implicated via orthology, IEA based on Delta (Dme)
- zgc:162872: implicated via orthology, IEA based on cnt-1 (Cel)
- mef2b: implicated via orthology, IEA based on Mef2 (Dme)
- rock2a: implicated via orthology, IEA based on Rok (Dme)
- ctnnb2: implicated via orthology, IEA based on arm (Dme)
- prox3: implicated via orthology, IEA based on pros (Dme)
- itgb7: implicated via orthology, IEA based on pat-3 (Cel)
- map2k2b: implicated via orthology, IEA based on Dsor1 (Dme)
- tpi1b: implicated via orthology, IEA based on TPI1 (Sce)
- vps36: implicated via orthology, IEA based on Vps36 (Dme)
- vps25: implicated via orthology, IEA based on Vps25 (Dme)
- cdh28: implicated via orthology, IEA based on CDH3 (Hsa)
- pknox1.2: implicated via orthology, IEA based on CUP9 (Sce)
- rbx1: implicated via orthology, IEA based on HRT1 (Sce)
- pdgfra: implicated via orthology, IEA based on Pvr (Dme)
- rpl27a: implicated via orthology, IEA based on RpL27A (Dme)
- kat5a: implicated via orthology, IEA based on ESA1 (Sce)
- depdc5: implicated via orthology, IEA based on IML1 (Sce)
- get3: implicated via orthology, IEA based on asna-1 (Cel)
- kras: implicated via orthology, IEA based on KRAS (Hsa)
- phc3a: implicated via orthology, IEA based on ph-d (Dme), ph-p (Dme)
- tmem161b: implicated via orthology, IEA based on emei (Dme)
- dna2: implicated via orthology, IEA based on DNA2 (Sce)
- pik3cd: implicated via orthology, IEA based on Pi3K92E (Dme)
- notch3: implicated via orthology, IEA based on N (Dme), glp-1 (Cel)
- kank2: implicated via orthology, IEA based on vab-19 (Cel)
- raf1a: implicated via orthology, IEA based on RAF1 (Hsa)
- prox1a: implicated via orthology, IEA based on pros (Dme)
- septin15: implicated via orthology, IEA based on pnut (Dme)
- nkx2.2b: implicated via orthology, IEA based on ceh-22 (Cel)
- alk (ALK receptor tyrosine kinase): implicated via orthology, IEA based on ALK (Hsa), Alk (Dme)
- wwtr1: implicated via orthology, IEA based on yki (Dme)
- prox2: implicated via orthology, IEA based on pros (Dme)
- ugp2a (UDP-glucose pyrophosphorylase 2a): implicated via orthology, IEA based on UGP1 (Sce)
- stat1b: implicated via orthology, IEA based on Stat92E (Dme)
- kat5b (lysine acetyltransferase 5b): implicated via orthology, IEA based on ESA1 (Sce)
- cbx6a: implicated via orthology, IEA based on Pc (Dme)
- zgc:174357: implicated via orthology, IEA based on MPE1 (Sce)
- pip5k1bb: implicated via orthology, IEA based on MSS4 (Sce)
- pcdh1b: implicated via orthology, IEA based on shg (Dme)
- meis1a: implicated via orthology, IEA based on CUP9 (Sce)
- cdk4: implicated via orthology, IEA based on cdk-4 (Cel)
- zgc:174355: implicated via orthology, IEA based on MPE1 (Sce)
- tspan14: implicated via orthology, IEA based on tsp-12 (Cel)
- ltk: implicated via orthology, IEA based on ALK (Hsa), Alk (Dme)
- pip5k1ba: implicated via orthology, IEA based on MSS4 (Sce)
- hsd17b12b: implicated via orthology, IEA based on IFA38 (Sce)
- top1a: implicated via orthology, IEA based on TOP1 (Sce)
- psmc5: implicated via orthology, IEA based on RPT6 (Sce)
- cux2a: implicated via orthology, IEA based on ct (Dme)
- ppp2r5eb: implicated via orthology, IEA based on pptr-1 (Cel)
- jak1: implicated via orthology, IEA based on hop (Dme)
- pip4k2aa: implicated via orthology, IEA based on MSS4 (Sce)
- hsd20b2: implicated via orthology, IEA based on IFA38 (Sce)
- stat5a: implicated via orthology, IEA based on Stat92E (Dme)
- itgb1a: implicated via orthology, IEA based on pat-3 (Cel)
- tmem161a: implicated via orthology, IEA based on emei (Dme)
- fxn (frataxin): implicated via orthology, IEA based on YFH1 (Sce)
- ube2ia: implicated via orthology, IEA based on UBC9 (Sce)
- zgc:173742: implicated via orthology, IEA based on TOP1 (Sce)
- shmt1: implicated via orthology, IEA based on Shmt (Dme)
- stat4: implicated via orthology, IEA based on Stat92E (Dme)
- cmpk1 (cytidine/uridine monophosphate kinase 1): implicated via orthology, IEA based on URA6 (Sce)
- csnk1a1: implicated via orthology, IEA based on HRR25 (Sce)
- smarcc2: implicated via orthology, IEA based on swsn-1 (Cel)
- notch1b: implicated via orthology, IEA based on N (Dme), glp-1 (Cel)
- taok2a: implicated via orthology, IEA based on Tao (Dme)
- sec61g: implicated via orthology, IEA based on SSS1 (Sce)
- gpm6ba: implicated via orthology, IEA based on M6 (Dme)
- itgb1b: implicated via orthology, IEA based on pat-3 (Cel)
- hsp90aa1.1: implicated via orthology, IEA based on HSC82 (Sce)
- cbx6b: implicated via orthology, IEA based on Pc (Dme)
- rpl30: implicated via orthology, IEA based on RPL30 (Sce)
- si:ch73-383l1.1: implicated via orthology, IEA based on Egfr (Dme)
- ttk: implicated via orthology, IEA based on Mps1 (Dme)
- chic2: implicated via orthology, IEA based on tag-266 (Cel)
- dlg1b: implicated via orthology, IEA based on dlg1 (Dme)
- alkal2b: implicated via orthology, IEA based on ALKAL2 (Hsa)
- rab5b: implicated via orthology, IEA based on Rab5 (Dme)
- mef2d: implicated via orthology, IEA based on Mef2 (Dme)
- myl9a (myosin, light chain 9a, regulatory): implicated via orthology, IEA based on sqh (Dme)
- sumo3b (small ubiquitin like modifier 3b): implicated via orthology, IEA based on SMT3 (Sce)
- ugp2b: implicated via orthology, IEA based on UGP1 (Sce)
- prkcz: implicated via orthology, IEA based on aPKC (Dme)
- tpi1a: implicated via orthology, IEA based on TPI1 (Sce)
- septin7b (septin 7b): implicated via orthology, IEA based on pnut (Dme)
- erbb4a: implicated via orthology, IEA based on Egfr (Dme)
- hsp90aa1.2: implicated via orthology, IEA based on HSC82 (Sce)
- cnot6l: implicated via orthology, IEA based on twin (Dme)
- macf1a (microtubule actin crosslinking factor 1a): implicated via orthology, IEA based on shot (Dme)
- slc67a1: implicated via orthology, IEA based on C53B4.3 (Cel)
- atg4c (autophagy related 4C, cysteine peptidase): implicated via orthology, IEA based on ATG4 (Sce)
- arid1ab: implicated via orthology, IEA based on let-526 (Cel)
- guk1b: implicated via orthology, IEA based on GUK1 (Sce)
- atg4a: implicated via orthology, IEA based on ATG4 (Sce)
- erbb3b (erb-b2 receptor tyrosine kinase 3b): implicated via orthology, IEA based on Egfr (Dme)
- itga6l: implicated via orthology, IEA based on ina-1 (Cel)
- hipk1a: implicated via orthology, IEA based on Hipk (Dme)
- ing4: implicated via orthology, IEA based on ing-3 (Cel)
- cds1: implicated via orthology, IEA based on CDS1 (Sce)
- gpm6ab: implicated via orthology, IEA based on M6 (Dme)
- ptpn2b: implicated via orthology, IEA based on Ptp61F (Dme)
- itgb1b.2: implicated via orthology, IEA based on pat-3 (Cel)
- rab5c: implicated via orthology, IEA based on Rab5 (Dme)
- erbb4b: implicated via orthology, IEA based on Egfr (Dme)
- tert: implicated via orthology, IEA based on trt-1 (Cel)
- grtp1a: implicated via orthology, IEA based on MSB3 (Sce)
- cdk2: implicated via orthology, IEA based on CDC28 (Sce)
- ndc80: implicated via orthology, IEA based on NDC80 (Sce)
- shmt2: implicated via orthology, IEA based on Shmt (Dme)
- arhgef12b: implicated via orthology, IEA based on RhoGEF2 (Dme)
- dla: implicated via orthology, IEA based on Delta (Dme)
- esrrb: implicated via orthology, IEA based on ERR (Dme)
- meis3: implicated via orthology, IEA based on CUP9 (Sce)
- itgb8: implicated via orthology, IEA based on pat-3 (Cel)
- sav1: implicated via orthology, IEA based on sav (Dme)
- nipblb: implicated via orthology, IEA based on SCC2 (Sce)
- itga3b: implicated via orthology, IEA based on ina-1 (Cel)
- pip4k2ca: implicated via orthology, IEA based on MSS4 (Sce)
- kank1a: implicated via orthology, IEA based on vab-19 (Cel)
- axin1: implicated via orthology, IEA based on Axn (Dme)
- frmd6: implicated via orthology, IEA based on ex (Dme)
- calm2b: implicated via orthology, IEA based on CMD1 (Sce)
- ing2 (inhibitor of growth family, member 2): implicated via orthology, IEA based on ing-3 (Cel)
- cdh1: implicated via orthology, IEA based on CDH3 (Hsa)
- arid1b: implicated via orthology, IEA based on let-526 (Cel)
- ing5b: implicated via orthology, IEA based on ing-3 (Cel)
- rhobtb1: implicated via orthology, IEA based on RhoBTB (Dme)
- nf2b: implicated via orthology, IEA based on Mer (Dme)
- raf1b: implicated via orthology, IEA based on RAF1 (Hsa), Raf (Dme)
- notch1a: implicated via orthology, IEA based on N (Dme), glp-1 (Cel)
- fen1: implicated via orthology, IEA based on RAD27 (Sce)
- cab39l1: implicated via orthology, IEA based on HYM1 (Sce)
- tsg101a: implicated via orthology, IEA based on TSG101 (Dme)
- si:ch211-156l18.6: implicated via orthology, IEA based on MPE1 (Sce)
- pknox2: implicated via orthology, IEA based on CUP9 (Sce)
- LOC103908682: implicated via orthology, IEA based on MPE1 (Sce)
- nfyal: implicated via orthology, IEA based on nfya-1 (Cel)
- akt1: implicated via orthology, IEA based on akt-1 (Cel)
- aldh7a1: implicated via orthology, IEA based on Aldh7A1 (Dme)
- pip5k1ca: implicated via orthology, IEA based on MSS4 (Sce)
- cbx8b: implicated via orthology, IEA based on Pc (Dme)
- rab5aa: implicated via orthology, IEA based on Rab5 (Dme)
- paxip1: implicated via orthology, IEA based on Ptip (Dme)
- mtor: implicated via orthology, IEA based on TOR1 (Sce)
- vps33a: implicated via orthology, IEA based on car (Dme)
- dlc: implicated via orthology, IEA based on Delta (Dme)
- zgc:77614: implicated via orthology, IEA based on MPE1 (Sce)
- itga6b: implicated via orthology, IEA based on ina-1 (Cel)
- gpsm2: implicated via orthology, IEA based on pins (Dme)
- ing3: implicated via orthology, IEA based on ing-3 (Cel)
- cdipt: implicated via orthology, IEA based on PIS1 (Sce)
- taok3a: implicated via orthology, IEA based on Tao (Dme)
- msh3: implicated via orthology, IEA based on MSH3 (Sce)
- jak2a: implicated via orthology, IEA based on hop (Dme)
- mvk: implicated via orthology, IEA based on ERG12 (Sce)
- ercc4: implicated via orthology, IEA based on RAD1 (Sce)
- stk3: implicated via orthology, IEA based on hpo (Dme)
- scrib: implicated via orthology, IEA based on SCRIB (Hsa), scrib (Dme)
- myl12.1: implicated via orthology, IEA based on sqh (Dme)
- dhfr: implicated via orthology, IEA based on DFR1 (Sce)
- phc2a: implicated via orthology, IEA based on ph-d (Dme), ph-p (Dme)
- thg1l: implicated via orthology, IEA based on THG1 (Sce)
- llgl1: implicated via orthology, IEA based on l(2)gl (Dme)
- akt2l: implicated via orthology, IEA based on akt-1 (Cel)
- tp53: implicated, TAS (fb105) PMID:30192230 | implicated via orthology, IEA based on TP53 (Hsa), p53 (Dme)
- msh6: implicated via orthology, IEA based on MSH6 (Sce)
- sumo3a: implicated via orthology, IEA based on SMT3 (Sce)
- dlg2: implicated via orthology, IEA based on dlg1 (Dme)
- trappc1: implicated via orthology, IEA based on BET5 (Sce)
- kdrl: implicated via orthology, IEA based on Pvr (Dme)
- pif1: implicated via orthology, IEA based on PIF1 (Sce)
- dlg3: implicated via orthology, IEA based on dlg1 (Dme)
- taok1a: implicated via orthology, IEA based on Tao (Dme)
- tp63: implicated via orthology, IEA based on p53 (Dme)
- calm2a: implicated via orthology, IEA based on CMD1 (Sce)

Identifier: DOID:162
Synonyms: cancers; malignant neoplasm; malignant tumor; primary cancer
Parent terms: is a disease of cellular proliferation
Child terms with annotated genes: organ system cancer (2616); cell type cancer (1947)
